hypertrophic cardiomyopathy 16
Rattus norvegicus, Alliance of Genome Resources disease annotations

A familial hypertrophic cardiomyopathy that has material basis in heterozygous mutation in the MYOZ2 gene on chromosome 4q26.

Identifier: DOID:0110322
Synonyms: cardiomyopathy familial hypertrophic 16; CMH16; MYOZ2-RELATED CONDITION
Parent terms: is a familial hypertrophic cardiomyopathy
Evidence codes: IEA electronic annotation

Associated genes (1):
- Myoz2 (myozenin 2): implicated via orthology, IEA based on MYOZ2 (Hsa)
